Factor: ILF3 (interleukin enhancer binding factor 3) (part 2 of 3)
Species: Homo sapiens
Database: GTRD 20.06
Method: at least one ChIP-seq meta-cluster of the factor in the promoter, -1000 to +100 bp from the transcription start site

Bound genes, continued:
CORO1A, ANKS1A, PPP2R5B, FERMT3, ACTR3B, CHST12, TECPR1, MRS2, RAB27A, TTL, PIDD1, ARMH4, SOD2, NSUN4, PIGQ, ICE1, LINC01271, RAF1, SNRPG, SPCS2, SMIM1, ENSG00000282508, ENSG00000272752, PDCD5, TSPAN10,
GMNN, PPP1R13L, MRM3, SLC22A5, SNORA78, ENSG00000272410, IPO4, HMGN2, SLC25A37, RIMS3, AC138466.1, SMCO1, TACR2, A1BG, RANBP1, NEK9, MAFF, SNRPF-DT, ZNF786, GGNBP2, RRM2B, BET1L, DCTD, ZFYVE28, APEX1,
YJU2B, MPLKIP, ZNF200, TSNAXIP1, ENSG00000271099, TMEM82, LSM11, PDXDC1, ID2-AS1, ZNF75D, MCM9, ENSG00000254779, CHERP, SLC6A9, RUSC1-AS1, VPS26C, MIR3659HG, MPV17, TMEM138, CMC2, CLASP1, ZNF436, FP565171.1, BRCC3, ENSG00000261514,
AGAP3, UBQLN1, ENSG00000223725, ARRDC3, AC010198.1, EML6, DEDD2, ENSG00000275772, FASTKD3, TARS1, TLE5, RBAK-RBAKDN, NEU3, SLC35B1, CENPE, HNRNPU, PINK1, C1orf174, TCF24, LOC124906712, PGBD5, AKTIP, NAGK, ABCA7, GPR160,
GPRIN1, ENSG00000274934, EARS2, RRBP1, BCL3, C1QTNF6, ZNF582, BICRA, MIR760, TSNARE1, ETHE1, CNBD2, KATNIP, NCOA3, PRKDC, ENSG00000277511, CDC27, PRIM1, CDAN1, CLTB, KIFC3, MIR3143, HIGD2B, H1-9P, AL034374.1,
SPAST, PITPNM2, TASOR, KCNQ2, RSRC1, TOP2A, PARP6, ABHD15, CIB4, CHD7, SLC43A2, ATXN2, EGFL7, MIR4466, BMERB1, CLIP1, BAP1, SERHL2, KIF15, COG1, RCE1, SLC2A13, CPSF1, ENSG00000272721, TNPO1,
EIF4EBP1, AC091045.1, EIF5, TAMM41, TMEM123-DT, MKRN3, LOC124900275, NRF1, ANP32E, B4GALT3, DLG1, NAF1, CREM, ECT2, NFE2L1-DT, NDUFA3, TPT1, FAM135A, ZNF282, ENSG00000263293, ENSG00000144785, BTBD1, NDUFS8, COG4, FOXP4-AS1,
RPS3A, AARS2, EXPH5, SLC30A1, SIRT1, AC087190.2, CLEC16A, SKIL, ENSG00000119812, TFEB, THOC3, GOLIM4, OTUD3, ENSG00000105889, MRPL22, ENSG00000253618, ENSG00000270177, TNFAIP2, ENSG00000256028, ENSG00000273155, SHISA5, MRNIP, AF127936.1, BAIAP2-DT, GADD45GIP1,
DLG4, RC3H1-DT, FZD4, ENSG00000267676, EMC1, ENSG00000188280, DHX30, FADS1, YPEL1, ELL, YIPF4, INTS11, AC026471.1, SF1, MTFR2, ERCC2, AC073957.2, ENSG00000245910, RNF7, CCNC, CEP78, VAV1, FAM78A, WRAP73, DDX1,
TMEM218, HLA-DMA, SGF29, S100Z, PIP4K2C, SET, DDX39B, ANP32B, MTBP, TRIM13, GTF2H2C, TMX1, LINC00881, PLCD1, COPS3, ENSG00000263307, UBQLN4, NMU, AC142472.1, EIF3H, LINC02506, ACAT2, VARS2, CCDC74A, ENSG00000279590,
INTS7, TRIM3, WDR6, TRAPPC6B, PPP2R1B, BTN2A2, ALDH1B1, CLDND2, MIS18BP1, AL137009.1, ENSG00000259164, FAM222B, DCXR-DT, APOC1, PSME3IP1, ACTG1P25, IFT46, LINC02166, AL136309.4, SLC25A30, DNAJC24, FEM1A, KCTD21-AS1, TIMM8A, NANS,
PPIE, MRPL48, EIF3J-DT, UBN2, MIR4769, ENSG00000231770, PRRT1, GRPEL1, TRMT61B, HNRNPL, ENSG00000264187, ARPC4, ZNF805, PIK3AP1, ISG20, ATG4D, RIC1, PKMYT1, UGDH, SNX13, NFE2L1, NPM3, ZNF747-DT, LOC105379327, GPI,
ZFX, MAFG, AC006116.9, SNX8, NAA20, SHLD2P1, UTP3, SACK1E, CDKN1C, YLPM1, BSG, ANKRD34A, MRPS11, E2F2, SLC71A1, AIG1, KLF6, PLEKHO1, ENSG00000215447, KCTD18, CRTC2, ENSG00000259685, DPP3, PIH1D2, ANKRD17,
OSGEP, RC3H1, SRSF2, SPRING1, STK26, TRIB1, RPS29, EIF4E, CNOT3, NARF-AS2, PIGX, WDR59, ZDHHC14, MIR4252, ENTPD6, PICALM, SLC10A3, RERE, DENND4A, ZNF444, ST7-OT4, OPLAH, ATR, TMEM209, DLAT,
KCTD6, SAC3D1, PPM1K, BCR, RRN3, MTHFD2, ENSG00000282278, CASP8AP2, EIF2S3, NRL, HILPDA, ATP6V1B2, AC008897.2, LINC01124, TESMIN, AAAS, SELENOH, EIF4EBP3, DNAAF19, NUDT16L1, MPP1, HESX1, PTPA, NPEPPS, MACROH2A1,
ZBED5, LRRC45, MED27, C1orf53, ISG15, SPCS3, CCND3, EPC1-AS1, AXDND1, NUTM2A-AS1, SERPINH1, MICAL2, ATP1A1, B9D2, ENSG00000256646, MRGBP, TTC38, NDUFB5, LSM8, ZBTB35, ENSG00000233352, FAM193B, ZNF202, PPP3CB, ENSG00000228265,
ZNF230-DT, GBF1, AL009181.1, MINDY2-DT, FGF8, SNHG1, LINC01511, PER1, ENSG00000226435, HASPIN, CIRSR, BROX, SF3B3, FIP1L1, AL109614.1, AMN1, RNVU1-28, RELT, NUCB1, RNF130, HSPA1A, MIR3912, SSBP3, ENSG00000229421, LANCL2,
PTBP1, ITPKA, TTLL1, ANKHD1, SLC25A21, RPA3, H2AC17, COX19, WNT2B, CEP85, ENSG00000203441, ZNF274, ENSG00000258999, FOXJ3, PUSL1, FBXO30, ITGA10, THTPA, HDGF, GTF2I, VAMP1, IGSF1, SLC44A1, GNAZ, KLHDC10,
SLC9A1, TAF5L, CWC27, HPX, EGLN2, DEF8, ZNF512, AC074029.3, STIM2-AS1, MPDU1, YTHDC1, AC025857.2, CLCNKB, CAPN12, LTBP1, NME6, SGTB, RBM18, NUTF2, ENSG00000281126, PPP1R1C, AHCYL1, TMOD1, EXOSC8, TJP1,
CCDC83, IMPDH2, FABP5P3, LONP2, LINC02980, COX20, PPP6R1, STX12, CFLAR, LIN9, NAGLU, ROBO3, SLC25A25, RPL21, SKA3, RPL15, STMN1, TWNK, RNA5SP243, ENSG00000236208, SNAPC2, QRICH1, ENSG00000227671, ENSG00000280331, ABHD17A,
ARPC4-TTLL3, PTPN7, LIMS1, CHST2, ITGB1BP2, FMO5, SMARCD2, FAM219B, MITD1, ZMYND19, AC137590.2, VIM-AS1, ANG, MPC2, JMJD6, AL359258.2, ENSG00000255254, SNORA57, ILF2, IL1R1, ENSG00000267852, MYL6, CTTN, NDST2, LOC124904631,
SCO1, GPR176-DT, FKBP14, FAM193A, TXNL4A, IDI1, CCNG1, ENSG00000148362, SAAL1, LYRM9, TAS1R1, ENSG00000277524, NYAP1, SMUG1, SEC61A1, ENSG00000277112, ENSG00000254829, SNRPD3, PRDM11, ENSG00000259843, SACM1L, AL391834.2, ENSG00000249406, POP4, PLOD3,
GLO1, AC254629.1, HMGA1, DNAJC16, BRAF, SLC23A1, CRTC1, TIGD6, C1orf167, SWI5, CDC123, ALG5, LTBR, DMAP1, ENSG00000283352, GSTM4, ZNF627, SNORA24, CREB1, ZGPAT, SSH1, AFG2B, USP7, CHD1, HDAC11-AS1,
RANGAP1, ATF7-NPFF, LCP1, PRKCSH, ENSG00000270607, FLCN, ACAD9, MRPL46, EFCAB13, RBM10, IRF7, ADSS2, FTCDNL1, MATCAP1, HSPA8, TTLL7, ZNF787, HMG20A, NUMA1, TASOR2, BRD9, ENSG00000267858, REV3L, RHBDD2, RBM23,
MCTP1, SLC6A6, MMP11, MANBA, DPF2, TAGLN2, ECI2-DT, AC005614.1, ADAR, ZNF623, CNN1, DOHH, TPM4, PARP10, TNFRSF21, GPR155, TPD52L2, ENSG00000248884, INSIG2, NFIX, NDE1, RIT1, GTF2IP4, OCIAD1, ENSG00000271853,
AL157904.1, NABP1, EIF2S2, ENSG00000267340, FAR2P2, USP9X, NETO2, CD320, ENSG00000223799, MTM1, PDK4, SEMA4B, HBP1, RPL12, ATL2, SCRIB, ARRDC2, GUSBP11, METTL8, AC069209.1, EFEMP2, PLAU, MECR, UPP1, GRHL1,
LAMTOR5, ECI2, ENSG00000255432, UBE2L5, STK3, SLC50A1, FAM13B, STAMBP, PALB2, YWHAG, CYTH1, MAML3, CALM1, SEPHS1, CCDC159, ENSG00000269388, NR3C1, ENSG00000260233, DVL2, SLC60A2-DT, COA6, AC020922.4, AC010336.1, SNRNP70, ENSG00000232202,
SLC12A6, USP14, MTRFR, MIR148A, NBAS, ENSG00000271109, USHBP1, REXO1, HSD17B7, MAP4K1, FBXO45, CTDP1, LOC100996437, RUSF1-DT, NR2C2, GLUD1P2, ENSG00000204055, GSDMA, DAPK3, ABLIM3, POLD4, POLR2J4, DCAF16, STRN, ISY1,
ARHGAP4, AL442128.2, TNFRSF17, FAM43A, SRC, UXS1, HEXD, NCOA7, CATSPER2P1, DXO, EOLA2, CACNA1G, AP3M2, POLR2B, SON, UBXN11, STMN3, MAD2L1BP, ZNF343, TAF3, HDAC8, RABGAP1L, CHIT1, RIC8A, UBA2,
SPOCD1, DPH7, CCT6P1, ENSG00000232104, IDH3B, EPC2, SSC4D, MTMR9, AC145285.3, RNU4-1, ZBED5-AS1, DEPDC7, AC006581.1, PMS2P4, TBXA2R, GALNT10, MEF2C, STX18-AS1, LRR1, NUMBL, ZFAND1, AL033504.1, ENSG00000259827, BNIP1, ERCC6L2,
SUGT1P1, GNB1L, DDX6, UMAD1, SIRT5, ENSG00000120709, C4orf36, ABCB6, RHOBTB1, AC239799.1, CDC42BPG, AC110285.5, DNAAF8, MAN1B1, CHD6, SEPTIN7P13, ENSG00000253390, SLC68A1, CDKN1A, SMG7-AS1, RMP64, MIR3681HG, INTS6-AS1, JMJD8, AC243585.2,
MBD3, HIF1A, HLX-AS1, YIF1A, NBPF11, TMED7-TICAM2, ORC4, CRLS1, INPPL1, PCM1, SRPK2, DNAJC6, MRPL43, ENSG00000268889, PEX11G, ZMYM2, AC068025.1, ENSG00000273297, BTN3A2, TTLL12, CALM3, SPAG4, ABCD3, GIT2, TJAP1,
Z95114.4, SEH1L, PAPSS1, KISS1R, ZDHHC17, JUP, RNU5A-8P, RRAGA, CLP1, BUD31, ENSG00000170919, NUDT16, MACO1, KRT10, TTLL11, MTMR2, ISOC1, ENDOV, GHDC, FBXW2, ENSG00000225779, ENSG00000233108, GALK2, ENSG00000228801, KIAA2013,
CXCL1, SCAF4, INTS6, ENSG00000262879, ENSG00000225969, RALA, DNM1L, SHPRH, CTDSPL2, SERTAD3, NMRK1, ENSG00000227813, BCKDK, AC233992.1, ECPAS, KIAA1671, FASTKD4, SNHG31, UBL4A, TMED10, MAN2B2, ZBTB37, ADSL, OR51B5, MYO18B,
PDHX, ENSG00000260742, IL12A, HDAC5, ADPRM, FGF5, GPER1, ENSG00000255517, TBC1D10A, ENSG00000257155, MTX1, PIK3R3, HYAL3, MRPL16, PHYH, FBXL9P, ID3, TUT7, ENSG00000228274, PEDS1, BCDIN3D, CABLES2, FHIP1B, SIRT4, ENSG00000215838,
HES4, UBA6-DT, MAG, NT5C3A, COPS8-DT, ZNF544, MAGOH-DT, BCO2, CACNA2D4, HUS1, AC026458.2, DRAM2, GBGT1, ASXL1, APPL1, ANKRD52, ERVE-5, ADGRF3, DCLRE1C, PPT2, PTCH1, MIR574, RBM14-RBM4, ENSG00000261002, NUP155,
ARHGAP22, POMGNT2, ENSG00000279346, SLC39A7, MCRIP2, SSU72, EPC1, HSD17B1-AS1, BTNL9, USO1, PHF19, AC009053.2, RBPJ, CHCHD4, TGFBR3, AL513320.1, MFAP3, KHSRP, MAN1A2, EFCAB14, REV1, NAE1, DPH6-DT, ABHD16A, MINDY4,
AC009163.7, CIMIP6, SNAP29, TPST1, CEACAM7, EPHB3, TAB2, LOC124900193, PMPCA, ENSG00000273062, ANAPC16, PPIA, ZSCAN26, AC004771.3, THADA, CAMSAP2, SH2D2A, RNA5SP493, IDUA, GFI1B, HDIP1, PPM1K-DT, ENSG00000267334, PPARD, H2AC13,
GMPR, SLC34A1, WASHC2A, TTC7A, IBA57, ITSN1, LINC01089, S100PBP, MBD6, WDR55, AF129408.1, COA6-AS1, SRGAP3, SDAD1P1, RSAD1, TP53BP1, BMS1P1, TSPYL4, SLC35H1, FBXO4, TRIM11, AKIRIN2, MIF4GD, ENSG00000213228, CD82,
FDPS, LIMCH1, MIR548AW, POLDIP3, PDE11A, ENSG00000279744, GSTCD, ENSG00000276784, BAZ2A, TCP11L1, IFI27L1, AC005537.1, PSMB1, RHOC, LRPPRC, RPS19, BLCAP, PLEKHG2, AL023881.1, GPRC5D-AS1, CGB7, ENSG00000228404, KCNRG, KLHDC8B, CNIH2,
ENSG00000274430, SANBR, MIR4795, CTBP2, CUX1, ZNF230, LOC124904795, PEDS1-UBE2V1, TVP23C-CDRT4, CD46P1, TRAPPC12, ZNF263, CSTPP1, PSPC1, SLC1A4, SNORA63, RAB31, RHOB, LENG9, YTHDC2, NNT, ZNF317, MCMBP, HLTF, TMEM101,
TCP1, SMG8, CPNE7, PRR4, TIMM13, PILRA, ZC3H12A, RN7SKP192, TSNAX-DT, Z82214.1, MRPS25, ZC3H3, ANKS3, MUL1, CCDC186, ENSG00000258881, ZNF121, ENSG00000270982, PURB, EZH2, Metazoa_SRP, ETFB, TUSC2, JMJD4, CASD1,
C8orf58, CCT6P3, ITGB4, ENSG00000279601, MYADM, CCND1, AMBRA1, ESPN, KPNA2, GORASP2, PAICS, LRRC8C, AL645941.1, VAT1, ZNF24, DONSON, ADARB1, RPL36A-HNRNPH2, ALG1L9P, ATF2, ANGPTL6, GRIK1-AS3, ANXA2, PPIL2, SLC39A6,
RETREG2, DFFA, ENSG00000283515, DDX50, BBS4, C11orf21, CCDC12, AC011445.2, INKA2, RNASE11, CEMP1, AC007663.3, CETN3, CDC42BPA, MYL12A, FLJ38576, BIRC2, MSL1, TRMT1, ARSK, RHOG, MACF1, DHX37, NUTM2B-AS1, TMEM91,
AC001226.1, ENSG00000225407, RAE1, ZNF394, ENSG00000260281, CD52, DALRD3, CATIP-AS1, AHSA2P, ENSG00000259251, TBX6, KCNJ11, SEC61A2, H3-3B, PSMA2, MARCHF6, ENSG00000272524, VAV2, MTF2, BMP8A, MIR130A, MXD1, DNAJB12, LEPR, YPEL5,
AC012306.2, LAMTOR5-AS1, FBXW9, MIR5091, ZNF514, ATXN2L, HCFC2, XKR9, SAMD15, SCG5, ZNF628, RSPH14, CEP350, PDHB, ZDHHC12, EDC3, ENSG00000225264, DLD, STRADB, CCZ1B, GFPT2, CORO1B, CCNT2, METTL9, NUP188,
TRIM65, COL9A2, AL022313.2, CD59, NDUFC1, YEATS4, NQO2-AS1, MAP4K2, VKORC1L1, CCND2, PPP1R42, ENSG00000254635, AC092069.1, GGCT, TAF4B, ENSG00000255234, LZTS2, TTC31, TECPR2, RSBN1L, ACOX3, HSPA13, CHD4, CYP2E1, C1orf198,
MZF1, ZCCHC24, AL359711.2, PYCR1, AMPD3, ENSG00000281938, MAP2K2, NDUFAF3, COMMD9, ANAPC5, SERGEF, ENSG00000273270, CHRNB1, RNF139, DYRK3-AS1, KCNQ4, ZNF165, INO80D, HMGCR, CYRIB, RPTOR, ARL2-SNX15, ENSG00000237663, ARL5A, MPPE1,
HEY2-AS1, RHBDF1, LPAR5, NEK1, ZNF778, TRADD, HNRNPA0, PANK3, TMEM186, QKI, RBM42, STARD5, AC131934.1, PCDHGA7, MED24, POMGNT1, EEA1, SPATA2, C18orf32, AC053503.5, AL355472.3, BIN1, LINC03065, ZSWIM4, DHX29,
PIGL, ENSG00000236527, ZNF436-AS1, TMEM18-DT, ARHGEF7, CENPU, SEC62, NUCLEOLIN, DNMT3B, UEVLD, PDP2, GTF2B, MTCL2, LIX1L-AS1, TPGS1, KIAA0513, TNFAIP1, NOA1, ENSG00000232947, KCTD19, PPP4R2, ESYT1, PDPR, NFXL1, POLR1H,
SUDS3, R3HDM2, MTG2, PLEKHF2, TP73, YRDC, AC005288.1, PCYOX1L, SETDB1, POMZP3, VWDE, AC079313.2, UTP23, RTCB, FAM3A, LRRC59, RN7SKP175, CARHSP1-DT, MRPL18, NSD2, GALE, OTUD1, UBE3B, RNA5SP283, ZNF280A,
TRIP11, CDR2, SP7, RASAL2-AS1, PPP1R21, TAF1, NFYA, ANKHD1-EIF4EBP3, LYSMD3, AQP8, FMNL3, SHLD3, ZNF502, RPL32, SUZ12, PYCR3, ZNRF2, PEX26, SFRP5, DBF4, GAS5, RANBP3, AC132872.1, ENSG00000266441, ENSG00000258101,
P2RY8, PCCB, TSSK6, PRKCE, INPP5E, BIRC5, CCDC43, AL133343.1, H2AX, PDE4DIPP6, ENSG00000280158, SORBS1, MBTPS2, DSCC1, ELF1, SMG7, ENSG00000105793, CCRL2, METTL4, DOK1, ASB7, ITGA5, DCAF7, C11orf91, MRPL34,
CCDC14, RRP12, LINC01770, LENG8-AS1, COX5A, HPS3, RANBP9, PIPOX, SNF8, ENSG00000223797, ADRA1D, PRCC, LRRC14, CBL, PRPSAP1, AFF1, ZNF266, PHYKPL, POLR2E, TRIM24, ZNF607, TP53I13, LINC00886, ZNF134, ZNHIT3,
ABT1, ENSG00000261886, MED13, TDP1, PHF21A, ZNF507, ENSG00000223478, ENSG00000267986, LOXL3, AL137060.3, TUBGCP6, EIF1, HDAC4-AS1, ATAD2, TMTC2, AMD1, CHD2, PEX10, PEX11B, GPBP1, APIP, AP001005.3, METTL13, ENSG00000242756, ANAPC7,
DIP2B, QTMAN, SH2B1, AC051619.8, UNC119, ACOX1, ZC3H11A, BCRP2, SSR4P1, HMGB2, OAZ1, HYAL2, RSPH1, PDIA3, ERCC6L2-AS1, TMEM263, ENSG00000164393, CDK7, ENSG00000260342, KCNQ1OT1, FBXO28, GSR, ACIN1, AATBC, RPS12,
LOC105376892, SEPTIN5, SREBF2, GNB2, PRKAB1, ATP1B1, GOLGA8B, RDX, RDH10, SARS1, ENSG00000237879, DNAJB1, ATP1B3, ZNF292, ID2, PGLS, MIR4726, CPAMD8, UBQLN1-AS1, DMPK, ENSG00000203709, MARF1, SAP30-DT, TMEM128, ENSG00000272192,
ANKLE2, ENSG00000246250, H3P9, ULK4, ADPRHL1, GRN, GPN3, GALNS, OXTR, ALDH1A2, CHST14, PFDN1, DHRS11, ZNF45, AXIN1, SQLE-DT, RASSF1, LIPE, AC005523.1, AP003068.1, AC135048.3, IGF2BP2, MRPS6, SNORD58B, XYLB,
ATP8A1, RGS14, ENSG00000267952, MTDH, ENSG00000158169, XYLT2, USP53, TMSB4X, RNFT1, EXT2, TWF1, LHFPL4, SERTAD1, RILP, MPND, RAB26, ENSG00000258384, KMT2C, ENSG00000228903, TRAM1, CD164, FARP2, THNSL1, MARCHF2, PHF20,
NUCB2, MIB2, ENSG00000248235, ENSG00000249216, CAPG, ENSG00000234062, RDM1, MPG, DNAAF3-AS1, MEF2A, ANKRD28, MRPS18B, SDHAP3, GPNMB, CPSF3, ENSG00000229582, S100A13, SYNGR2, DMAC2, UBE2V1P4, SUGT1P4-STRA6LP-CCDC180, FBXL18, ZHX1-C8orf76, GATAD2B, C17orf75,
LAMTOR4, KCNIP2-AS1, SLC22A4, FBXO33, OGDH, HSPE1-MOB4, NBN, LMNA, RNU6-2, PNCK, CFAP99, IFT25, SNORD26, ZFPM1-AS1, ENSG00000269514, C11orf68, PIWIL4, SPRY4, DVL1, RTN4, ATG16L2, UBE2V1, ENSG00000249240, SLC22A23, BICD1,
BCAS2, ENSG00000260219, NRDC, PSMB4, DGLUCY, KLHL17, UQCRB-AS1, PRPF39-DT, SLC35A2, ANKRD36B, CLDN14-AS1, FIRRE, WDR43, MAP1LC3B2, DDX3X, ENSG00000258539, BRICD5, MAT2A, GP6, ZFP1, SCAF11, ARFRP1, POGLUT1, AC098850.2, AL049796.1,
FDXR, DYRK1A, PER3, RPS20, ENSG00000260714, MISFA, FBXO31, ENSG00000267422, STRN4, MSH4, ENSG00000228782, B3GALT4, BBS5, MRFAP1, UQCRB, LINC01970, H1-2, CDKN2D, GMEB2, RPL10, SH3BP5L, TSC2, RSF1, USP10, DLGAP1-AS6,
IGLV1-51, PTDSS2, SLC16A3, ENSG00000236200, CAMTA2, MRPL45, RPS10, CHCHD10, RAB37, SYNGAP1, TBC1D8, TLK2, CHCT1, AL360012.1, TMEM97, CASC3, SYPL1, RIF1, LINC01128, DIAPH1, OTUD7A, CSTF2T, ENSG00000225446, ARHGEF12, CLDN6,
ORC2, WDTC1, H2AC12, NSRP1, ANKRD53, RNF111, AC079801.1, CFAP69, UBFD1, MANF, ENSG00000234350, H2BC21, B3GALT1-AS1, CDC37, FAHD1, AFTPH, ENSG00000238123, NUDT5, SHARPIN, GABRE, SLC35A5, GID4, KYAT1, ENSG00000246334, HDHD3,
FSD1, SAPCD2, MOV10, RPRD1B, NDUFA10, AC008897.3, ZNF92, EEFSEC, COA1, GPR137C, FOXRED1, LINC01703, NUBPL, BTBD9, AC005332.4, B4GALT7, ARRDC3-AS1, ENSG00000264538, MBD5, AC135178.4, TSPAN13, ARID4B, ZBTB34, F2R, TBC1D24,
KIAA0825, LOC105372480, OIP5, ENSG00000279306, STX16-NPEPL1, RNF217-AS1, TMEM51, STRN3, BCL6, C15orf61, ZNF586, MX1, C4orf46, TMEM134, GOT2, LINC00885, AC068205.2, SAMSN1-AS1, HYOU1, ENTPD8, IKBKB, RN7SL521P, BCAR3, COA7, DCXR,
ENSG00000251396, MRPL2, DLGAP4-AS1, EPB41L5, ERAP1, AGFG1, ZNF566-AS1, GART, ODAD4, MMP24OS, RNF185, MRPL51, MAK, WDR1, CDC42SE1, NVL, SLC1A5, MAD1L1, COG3, SCRN2, CPT1B, PVRIG, ENSG00000264920, ZNF83, PRDX4,
MCM7, GOLGA2, PEMT, HDAC7, LYRM2, PCID2, SCAP, TEAD1, ASB6, MIR570, HCG18, ENSG00000257379, SAMD4B, SNORA73A, RN7SL2, HAUS4, THBS3-AS1, RCOR3, ZYX, TMTC1, TLNRD1, ENSG00000276302, UBAP2L, FZD4-DT, CPNE1,
FAM133B, ATG2A, ENSG00000270419, TTC8, MAPDA, COPS8, SERF2, NCK1, FAM21EP, HNRNPK, EZR-AS1, FRG1BP, MTCH1, SAYSD1, GGPS1, SPG11, MYO7A, SYCE3, ZNF566, MIR153-1, NEK7, NKAIN1, MIR1207, MIGA2, ELAVL1,
SBNO1-AS1, BAMBI, FAM174C, ARID4A, RNF4, LDLRAP1, PDCD10, NUFIP2, HLCS, PNPT1, STN1, TMEM41A, LOC124905013, R3HCC1, ISCU, HNRNPA2B1, USP21, ATOX1, ENSG00000261067, AC119677.1, ACOX2, NSMCE2, TMEM263-DT, RMDN1, ENSG00000280177,
MXD4, PAXBP1, CENPN, U2AF2, FNDC11, IL5, AC100830.2, PABIR1, ABCA3, ENSG00000271938, ENSG00000239944, RNU6ATAC32P, ALDH6A1, MSMO1, C6orf62, SYCP2, ARHGEF25, CEP131, PRIMPOL, GNPDA2, TCIRG1, USP28, PFN1, HSPA4L, HLTF-AS1,
KCTD9, SYT11, TBC1D31, ZNF672, SNRK, ANXA4, TRAF6, MIR142HG, LTBP2, NLRP7, MAP4K1-AS1, ATL1, ASPM, MYH9, TMEM14C, ENSG00000267618, POLR2J3-UPK3BL2, CDC42EP3, NTAN1, EYA3, BCL2L11, MIB1, NRN1L, AP003419.2, NUCKS1,
LEPROTL1, SLC38A9, LSR, KCTD15, ELOVL1, TMEM63B, GIT1, ACHE, CPLANE2, TXNDC2, ENSG00000100101, AC008738.1, RRP8, PHB1, FAM20B, COPB2, TBC1D13, HEYL, RELA, HIPK1, AURKAIP1, TXNDC15, ZNF646, GOPC, SEPTIN7,
SEC13, LENG8, USP4, ABL1, RAB22A, CD55, CTSF, CYP20A1, FKBP2, TRUB1, CNPPD1, PPP2CB, LMO4, RGS20, SERPINB6, TTI1, GLOD5, BOD1L1, POFUT4, MIR4434, UBE2N, NASP, RAB1A, TSPEAR-AS1, HEBP2,
DDOST, MIRLET7I, B9D1, ENTPD3-AS1, C17orf113, CRLF3, PELI3, SPMIP8, NME7, TTC41P, NFKB2, ELP6, AP2A2, LOC124903629, CBR4, PSME3, AL109811.4, RN7SK, HILPDA-AS1, ZNF395, TMEM64, MRPS28, HDAC3, ENSG00000255663, KANSL1-AS1,
RBM15, CMC1, HDLBP, SYT5, ZSCAN5A, LOC646548, ZNF213, TIGD3, UBLCP1, COPB2-DT, CHST11, MBNL1, DDX19A, GAB1, ZNF701, XPNPEP3, DCAKD, EVA1B, ENSG00000265818, S100A1, AL645608.1, DNHD1, ENSG00000257818, RSPH1-DT, MTREX,
ENSG00000230310, PRR11, ATP23, NKIRAS1, CNTROB, ENSG00000272741, SIRT7, ZNF23, CDH24, SHMT1, AC010913.1, PLK3, RTL10, ENSG00000278144, RPL29, RPL5, NADK, STXBP1, CA11, NDUFS3, ENSG00000279840, AC025287.2, AC021422.1, TOX4, ENSG00000258186,
PBX1, ADD2, MYBPHL, PPP4R3B, TSC22D1, DOLK, SLC3A2, SYCE2, HOMER1, CCDC106, ELOVL5, ENSG00000260735, ADD3-AS1, FAM135A-AS1, MIDN, TRIM45, ATP8B3, HMGXB4, AC073263.2, CHML, LINC00471, PDE7A, DNAJB14, LINC01149, MALAT1,
AC114956.1, GLCE, NEAT1, DYNC1LI2, NOTCH1, WDR5, RASIP1, ZNF195, LZTR1, NAPEPLD, GATD1, DPH5-DT, PTBP2, ZNF768, GET3, RABEP2, PRDX5, ZNF500, LRRC8D, ROPN1L, CHMP1B, RAB7A, DDX41, ULBP1, LINGO1-AS2,
AP001107.2, PLSCR2, MTMR4, ENOPH1, BARD1, RAD23A, AC004908.2, SAMD3, ENSG00000277599, PALM, HNRNPUL1, PRAME, COSMOC, CCDC136, ZNF101, ENSG00000255568, SKIDA1, ATPSCKMT, RNF123, PAX8-AS1, DGUOK-AS1, PHKG2, TRAK1, NAA60, PDS5A,
MRFAP1L2, ZNF629, TMED7, ENSG00000224086, TUFT1, MZT2B, AP5S1, SNRNP200, STAT6, ATG9A, SH3BGR, DYRK3, INAFM1, NEK5, ANKRD36, KAT6A, HERC4, OTUD4, KLHL24, DCLRE1B, SLC26A1, EIF5B, KAT7, PPP4C, HNRNPH1,
ST7L, ZNF573, AC008875.1, BORCS7, LPGAT1, TVP23C, ZSCAN5A-AS1, ENSG00000273571, SCAF8, NEK2-DT, ZNF624, ING1, PTK2B, RABGGTB, CENPA, AL353708.1, ARF4, PHRF1, AGPAT5, ACBD5, DNA2, PHB2, NXN, AC104564.2, HP1BP3,
DYNLT2B, HMG20B, C2orf42, LIMK1, MCFD2, NRBP1, ENSG00000202360, RPS25, AC140725.1, UBAC2-AS1, AC233280.1, SPDYC, SLC39A10, TP53INP2, CCDC121, AC135050.5, POLG2, ATP2C1, AC005753.1, ENSG00000259595, GAL3ST1, ENSG00000235790, ARHGEF37, CTB-30L5.1, CABIN1,
ENSG00000260018, PNMT, LOC124903031, NSUN6, UROS, ZNF576, PHF13, GPR108, PRKD2, PPM1B, ENSG00000223475, CCDC142, ENSG00000231154, TBC1D4, RNF138, LIMK2, ASF1B, SPIRE1, TATDN3, FGF18, PRELID3A, MAN2C1, RHOQ, IPO7, ENSG00000233797,
GTF2H4, POFUT2, TSKU, RPS10-NUDT3, RNF145, GBA1LP, CCN1, KIFC2, UBE2D3, APLP2, NDUFB9, SARS2, SEC16A, SDHAP4, AP000769.2, CLIC1, PECAM1, SETD2, BDH2, TMEM116, NOP53, LEF1, TGILR, ASCC1, SDC1
